GO term: L-serine ammonia-lyase activity
Species: Drosophila melanogaster
Database: Gene Ontology annotations
Description: Catalysis of the reaction: L-serine = pyruvate + NH4+.
Identifier: GO:0003941
Synonyms: L-serine deaminase activity; L-serine hydro-lyase (deaminating) activity
Parent terms: is a ammonia-lyase activity
Aspect: molecular function
Evidence codes: IBA biological aspect of ancestor; ISS sequence or structural similarity

Genes annotated directly (1):
- Srr (Serine racemase): enables, ISS; IBA
